Organism: Homo sapiens
Source: Enrichr library lncHUB lncRNA Co-Expression
Set type: genes whose expression correlates most with the named gene across public RNA-seq samples
Resource: https://amp.pharm.mssm.edu/lnchub/

Genes (100):
- A1BG (alpha-1-B glycoprotein)
- ACBD4 (acyl-CoA binding domain containing 4)
- ALKBH6 (alkB homolog 6, nucleotide demethylase)
- ANTKMT (adenine nucleotide translocase lysine methyltransferase)
- APOC1 (apolipoprotein C1)
- ARMC6 (armadillo repeat containing 6)
- ASPDH (aspartate dehydrogenase domain containing)
- ATF7IP2 (activating transcription factor 7 interacting protein 2)
- ATP5F1D (ATP synthase F1 subunit delta)
- C19orf73 (chromosome 19 open reading frame 73)
- C22orf15 (chromosome 22 open reading frame 15)
- CATSPERH (catsper channel auxiliary subunit eta)
- CCDC142 (coiled-coil domain containing 142)
- CHCHD10 (coiled-coil-helix-coiled-coil-helix domain containing 10)
- CLDND2 (claudin domain containing 2)
- CNBD2 (cyclic nucleotide binding domain containing 2)
- CRYAA (crystallin alpha A)
- CYLC2 (cylicin 2)
- CYP2D6 (cytochrome P450 family 2 subfamily D member 6 (gene/pseudogene))
- DEFB118 (defensin beta 118)
- DPM3 (dolichyl-phosphate mannosyltransferase subunit 3, regulatory)
- DUSP28 (dual specificity phosphatase 28)
- ETV2 (ETS variant transcription factor 2)
- F8A3 (coagulation factor VIII associated 3)
- FAM221B (family with sequence similarity 221 member B)
- FGF21 (fibroblast growth factor 21)
- FXYD1 (FXYD domain containing ion transport regulator 1)
- GLI4 (GLI family zinc finger 4)
- GOLGA6B (golgin A6 family member B)
- GOLGA6C (golgin A6 family member C)
- GOLGA6D (golgin A6 family member D)
- GOLGA8F (golgin A8 family member F)
- GPS1 (G protein pathway suppressor 1)
- HAAO (3-hydroxyanthranilate 3,4-dioxygenase)
- HCN3 (hyperpolarization activated cyclic nucleotide gated potassium channel 3)
- HEXD (hexosaminidase D)
- HINT2 (histidine triad nucleotide binding protein 2)
- HSPB9 (heat shock protein family B (small) member 9)
- IGSF23 (immunoglobulin superfamily member 23)
- INO80B (INO80 complex subunit B)
- ISOC2 (isochorismatase domain containing 2)
- KDM8 (lysine demethylase 8 (putative))
- KRTCAP2 (keratinocyte associated protein 2)
- LOC102724652 (crystallin alpha A2)
- LRCOL1 (leucine rich colipase like 1)
- LRRC45 (leucine rich repeat containing 45)
- MAMDC4 (MAM domain containing 4)
- METTL23 (methyltransferase 23, arginine)
- METTL26 (methyltransferase like 26)
- MRPL24 (mitochondrial ribosomal protein L24)
- MRPL38 (mitochondrial ribosomal protein L38)
- MRPL55 (mitochondrial ribosomal protein L55)
- MRPL57 (mitochondrial ribosomal protein L57)
- MTX1 (metaxin 1)
- MXD3 (MAX dimerization protein 3)
- NAA80 (N-alpha-acetyltransferase 80, NatH catalytic subunit)
- NDUFA3 (NADH:ubiquinone oxidoreductase subunit A3)
- NDUFAF8 (NADH:ubiquinone oxidoreductase complex assembly factor 8)
- NDUFS8 (NADH:ubiquinone oxidoreductase core subunit S8)
- NPRL2 (NPR2 like, GATOR1 complex subunit)
- NTHL1 (nth like DNA glycosylase 1)
- OR4K2 (olfactory receptor family 4 subfamily K member 2)
- OR5W2 (olfactory receptor family 5 subfamily W member 2)
- OR9Q1 (olfactory receptor family 9 subfamily Q member 1)
- OXLD1 (oxidoreductase like domain containing 1)
- PAM16 (presequence translocase associated motor 16)
- PEMT (phosphatidylethanolamine N-methyltransferase)
- PET100 (PET100 cytochrome c oxidase chaperone)
- PEX39 (peroxisomal biogenesis factor 39)
- PGLYRP2 (peptidoglycan recognition protein 2)
- PHYKPL (5-phosphohydroxy-L-lysine phospho-lyase)
- POLR2J (RNA polymerase II subunit J)
- PPP1R35 (protein phosphatase 1 regulatory subunit 35)
- PRAMEF10 (PRAME family member 10)
- PRAMEF17 (PRAME family member 17)
- PRAMEF33 (PRAME family member 33)
- PROP1 (PROP paired-like homeobox 1)
- QTGAL (queuosine-tRNA galactosyltransferase)
- RFNG (RFNG O-fucosylpeptide 3-beta-N-acetylglucosaminyltransferase)
- RPL38 (ribosomal protein L38)
- RTP3 (receptor transporter protein 3)
- SCAND1 (SCAN domain containing 1)
- SEC14L3 (SEC14 like lipid binding 3)
- SLC25A10 (solute carrier family 25 member 10)
- SLC35G3 (solute carrier family 35 member G3)
- SLC35G4 (solute carrier family 35 member G4)
- SLC35G5 (solute carrier family 35 member G5)
- SUMO4 (small ubiquitin like modifier 4)
- TAAR5 (trace amine associated receptor 5)
- TAF6L (TATA-box binding protein associated factor 6 like)
- TEX54 (testis expressed 54)
- TMEM223 (transmembrane protein 223)
- TMEM225 (transmembrane protein 225)
- TRIR (telomerase RNA component interacting RNase)
- TRPT1 (tRNA phosphotransferase 1)
- TZMP1 (transition zone microprotein 1)
- UFSP1 (UFM1 specific peptidase 1)
- ZNF444 (zinc finger protein 444)
- ZNF787 (zinc finger protein 787)
- ZNHIT2 (zinc finger HIT-type containing 2)

Gene list: LINC01970
